Organism: Homo sapiens
Source: Gene Ontology annotations
Aspect: cellular component
Evidence codes: IDA direct assay; IEA electronic annotation; ISS sequence or structural similarity

Genes annotated directly (3):
- BCCIP (BRCA2 and CDKN1A interacting protein): part of, IDA PMID:10878006
- CDK13 (cyclin dependent kinase 13): part of, ISS; IEA
- CDK12 (cyclin dependent kinase 12): part of, ISS

Further genes annotated to more specific terms (23):
CCNC, CCNH, CCNK, CCNT1, CCNT2, CDK19, CDK7, CDK8, CDK9, ERCC2, ERCC3, GTF2H1, GTF2H2, GTF2H2C, GTF2H3, GTF2H4, GTF2H5, MED12, MED13, MMS19, MNAT1, RB1, SNW1

GO term: nuclear cyclin-dependent protein kinase holoenzyme complex
Cyclin-dependent protein kinase (CDK) complex found in the nucleus.
Identifier: GO:0019908
Parent terms: is a cyclin-dependent protein kinase holoenzyme complex; is a nuclear protein-containing complex
Child terms with annotated genes: transcription factor TFIIH holo complex (12); cyclin/CDK positive transcription elongation factor complex (8); CKM complex (5)
